GO term: synaptic vesicle budding from presynaptic endocytic zone membrane
Species: Sus scrofa
Database: Gene Ontology annotations
Description: Evagination of the presynaptic membrane, resulting in the formation of a new synaptic vesicle.
Identifier: GO:0016185
Synonyms: synaptic vesicle budding from pre-synaptic membrane; synaptic vesicle budding involved in synaptic vesicle endocytosis
Parent terms: is a synaptic vesicle budding; part of synaptic vesicle endocytosis
Aspect: biological process
Evidence codes: IBA biological aspect of ancestor

Genes annotated directly: involved in, IBA (5):
DNM1, DNM2, DNM3, MX1, MX2
